RAC serine/threonine-protein kinase (AKT)
Therapeutic Target Database, clinical trial target



Drugs by highest clinical status
Phase 1: ARQ-751
